Organism: Homo sapiens
Source: miEAA, miRWalk Diseases mature

microRNAs (5):
hsa-miR-19a-3p, hsa-miR-224-5p, hsa-miR-24-3p, hsa-miR-383-5p, hsa-miR-29c-3p

microRNA set: Infertility
